Relations of Homo sapiens SNORD13 in curated interaction databases, through Pathway Commons

SNORD13 interacts with NAT10 (IntAct) [PMID 25653167]; NOP58 (BioGRID) [PMID 33852194]; RNA18S5 (IntAct) [PMID 27184079]; RNA28S5 (IntAct) [PMID 27184079]; RNA5-8S5 (IntAct) [PMID 27184079]; RNU1-1 (IntAct) [PMID 27184079]; RNU12 (IntAct) [PMID 27184079]; RNU2-1 (IntAct) [PMID 27184079]; RNU6-1 (IntAct) [PMID 27184079]; SIRT7 (BioGRID) [PMID 26867678]; TRIM25 (BioGRID) [PMID 29117863].